Disease: Increased CSF interferon alpha
Species: Homo sapiens
Database: DisGeNET, all sources
UMLS: C1856983
Class: Finding

Score 0.1 to 0.3 (7):
- ADAR (adenosine deaminase RNA specific)
- RNASEH2A (ribonuclease H2 subunit A)
- TREX1 (three prime repair exonuclease 1)
- SAMHD1 (SAM and HD domain containing deoxynucleoside triphosphate triphosphohydrolase 1)
- IFIH1 (interferon induced with helicase C domain 1)
- RNASEH2B (ribonuclease H2 subunit B)
- RNASEH2C (ribonuclease H2 subunit C)
